Organism: Rattus norvegicus
Source: Reactome, Enrichment Map gene sets
Note: members projected from human orthologs

Genes (39):
- Mtor (mechanistic target of rapamycin kinase)
- Stk11 (serine/threonine kinase 11)
- Eif4ebp1 (eukaryotic translation initiation factor 4E binding protein 1)
- Lamtor5 (late endosomal/lysosomal adaptor, MAPK and MTOR activator 5)
- Slc38a9 (solute carrier family 38, member 9)
- Strada (STE20 related adaptor alpha)
- Rraga (Ras-related GTP binding A)
- Akt2 (AKT serine/threonine kinase 2)
- Lamtor3 (late endosomal/lysosomal adaptor, MAPK and MTOR activator 3)
- Prkab1 (protein kinase AMP-activated non-catalytic subunit beta 1)
- Ppm1a (protein phosphatase, Mg2+/Mn2+ dependent, 1A)
- Tsc2 (TSC complex subunit 2)
- Prkab2 (protein kinase AMP-activated non-catalytic subunit beta 2)
- Akt1 (AKT serine/threonine kinase 1)
- Lamtor1 (late endosomal/lysosomal adaptor, MAPK and MTOR activator 1)
- Eif4e (eukaryotic translation initiation factor 4E)
- Akt1s1 (AKT1 substrate 1)
- Prkag3 (protein kinase AMP-activated non-catalytic subunit gamma 3)
- Rragb (Ras-related GTP binding B)
- ENSRNOG00000066475
- Rheb (Ras homolog, mTORC1 binding)
- Rps6kb1 (ribosomal protein S6 kinase B1)
- Tsc1 (TSC complex subunit 1)
- Lamtor4 (late endosomal/lysosomal adaptor, MAPK and MTOR activator 4)
- Stradb (STE20 related adaptor beta)
- Cab39 (calcium binding protein 39)
- Cab39l (calcium binding protein 39-like)
- Fkbp1a (FKBP prolyl isomerase 1A)
- Prkaa1 (protein kinase AMP-activated catalytic subunit alpha 1)
- Prkag1 (protein kinase AMP-activated non-catalytic subunit gamma 1)
- Rptor (regulatory associated protein of MTOR, complex 1)
- Prkag2 (protein kinase AMP-activated non-catalytic subunit gamma 2)
- Eef2k (eukaryotic elongation factor-2 kinase)
- Mlst8 (MTOR associated protein MLST8)
- Rps6 (ribosomal protein S6)
- Rragc (Ras-related GTP binding C)
- Rragd (Ras-related GTP binding D)
- Ywhab (tyrosine 3-monooxygenase/tryptophan 5-monooxygenase activation protein, beta)
- Eif4g1 (eukaryotic translation initiation factor 4 gamma 1)

Pathway: MTOR signalling
Identifier: R-RNO-165159.1
